# argininosuccinate synthase activity

Organism: Candida albicans SC5314
Source: Gene Ontology annotations
Aspect: molecular function
Evidence codes: IBA biological aspect of ancestor; NAS non-traceable author statement

Catalysis of the reaction: ATP + L-citrulline + L-aspartate = AMP + diphosphate + (N(omega)-L-arginino)succinate.

Genes annotated directly (1):
- ARG1 (argininosuccinate synthase): enables, NAS PMID:15273122; IBA

Identifier: GO:0004055
Parent terms: is a ligase activity, forming carbon-nitrogen bonds
